Organism: Danio rerio
Source: Gene Ontology annotations
Aspect: cellular component
Evidence codes: IBA biological aspect of ancestor

Genes annotated directly (1):
- atp6v0d1 (ATPase H+ transporting V0 subunit d1): part of, IBA

GO term: plasma membrane proton-transporting V-type ATPase complex
A proton-transporting two-sector ATPase complex found in the plasma membrane.
Identifier: GO:0033181
Synonyms: plasma membrane hydrogen ion-transporting ATPase
Parent terms: is a proton-transporting V-type ATPase complex; is a plasma membrane protein complex
